globoside alpha-N-acetylgalactosaminyltransferase activity
Gallus gallus, Gene Ontology annotations

Catalysis of the reaction: N-acetyl-D-galactosaminyl-(1,3)-D-galactosyl-(1,4)-D-galactosyl-(1,4)-D-glucosylceramide + UDP-N-acetylgalactosamine = N-acetyl-D-galactosaminyl-N-acetyl-D-galactosaminyl-(1,3)-D-galactosyl-(1,4)-D-galactosyl-(1,4)-D-glucosylceramide + UDP.

Identifier: GO:0047277
Parent terms: is a acetylgalactosaminyltransferase activity
Aspect: molecular function
Evidence codes: IBA biological aspect of ancestor; IEA electronic annotation

Genes annotated directly (1):
- GBGT1 (globoside alpha-1,3-N-acetylgalactosaminyltransferase 1): enables, IBA; IEA
